# Tbx3 (T-box 3) (part 1 of 4)

Organism: Mus musculus
Source: TFLink, small- and large-scale evidence

Targets (14690):
Agt Ctsk Serpine2 Jpt2 Ap4e1 Magohb Vac14 Strbp Chst4 Tpst2 Piwil2 P4ha3 Kif22 Prkaa2 Alg2 Lgmn Phox2a Gm28047 Cdh5 Capn8 Tmem141 Ift54 Fitm1 Fam76a Gm14137
Tsacc Il15ra Serpinb9c Shc1 Nkrf Agtr2 Rnase6 Hoga1 Scgb1c1 Cstf1 Zfp36l2 Tpmt Lrtm2 Il18bp Strn4 Gatb Zdhhc6 Gstm5 Flt3 Rrp7a Kif26b Cmtm5 Tbc1d8 Pde5a Erich3
Rem1 Hhipl1 Bsph2 Slc39a9 Alx1 Wdr74 Als2 Fam47e Herc1 Folr1 Rbm45 Tma7 Rtkn Kri1 Usp10 Dohh Sipa1l1 Gm17324 Dnajb2 Mcmbp Zfp786 Madd Spag11 Cmc4 Rnf7
Klf14 Rrp36 Mrnip Col1a1 Cd163 Mcoln1 Kcnk9 Atp7b Galnt2 Fhod1 Ctsh Gnptg Copb2 Npdc1 Ticrr Dnase1l3 Mcat Gli3 Gm20431 Ankrd13c Prkar2b Wfs1 Slc12a2 Llgl2 Igsf8
Rorb Abca16 Heg1 Anapc4 Cd22 Shcbp1 Tle2 Nkiras2 Cxxc1 Evi2a Rpia Napa Ccdc181 Napb Ska1 Rad51 Irx4 Ezh2 Epb41l4b Skic3 Pcdha11 Cfap65 Sncb Ttc17 Tert
Cd27 Cnga3 Glce Sumo3 Cfap119 Pals1 Mid1 Rims1 Mrm3 Eif3e Rasl10a Anxa11 Pate12 Zfp113 Scube2 Cpt1c Naxe Katnbl1 Znrf1 Supt5 Abca5 Arhgap1 Coro7 Tymp Sapcd2
Abca15 Esco2 Sycp3 Cox19 Polr3b Exosc4 Efcab10 Rbfox3 Rnf113a2 Atp6v0b Pld1 Myo9a Trim67 Ints5 Plgrkt Cmas Carf Serpinb1a Gucy1a2 Prima1 Uqcrc2 Gm20449 Mre11a Insig1 Aspdh
Slc6a6 Sva Hexb Adamtsl4 Itm2c Zfp566 Mcm3ap Hspa13 Med17 Pkp2 Dido1 Znrf2 Kifc5b Tmem140 Tmem265 Jpt1 Phactr2 Ankrd68 Vstm2b A730049H05Rik Rab24 Slc15a4 Epha6 Mtmr2 Wdhd1
Pmpca Nup85 Hnrnph2 Foxq1 Rfc3 Plaa Coxfa4l3 Sc5d Tbc1d9b S100a16 Rnf215 Slc28a3 Cdk12 Pnpt1 Ehd2 Gabpb1 Aktip Nkx2-1 Strn Abtb1 Nkx2-3 Fgf22 Maged2 Pdia5 Kat2a
Grk6 Fkbp9 Pcnx3 Dtx4 Gnpda1 Ak8 G6pc2 Rnf182 Gsta3 Spp1 Tex35 Dda1 Zfp994 Tbkbp1 Hes7 Helq Tinag Palm Tnnt1 Stpg4 Edn1 Trp53bp2 Ubn2 Lax1 Mcm2
Arpc5 Brme1 Adat2 Mymx Tlcd4 Lactb Gon4l Spred2 Gmps Trh Mrpl58 Prdx3 Ccser2 Slc13a4 Mknk1 Bmf Prpsap2 Armcx2 Tti1 Ech1 Cyp2c23 Dok6 Mtco2 Pdzd2 Tex9
Thbd Trappc8 Nnt Hnrnpc Aopep Tarbp2 Chst2 Mnat1 Rpl30 Sbsn Dtna Atp5me Ttc13 Eif2s2 Lipe Slc30a4 P2ry13 Slc34a2 Slc35b1 Ube3b Barx2 Hsdl1 Ccl25 Trappc2b Rev1
Pard6b Srcap Cr2 Abcc6 4930544L04Rik Trib2 P4hb Stac3 Slc44a3 Nat14 Kcnc1 Ankrd54 Gm42906 Pex5l Kpna7 Abhd13 Gpr35 Ccdc169 Zfp157 Cox6b1 Rftn2 Timm10b Timm29 Ube3c Fbxl20
Atp5mc2 Dnajc1 Plcd4 Dkk1 Tgm7 Tmcc1 Klhdc8a Slc9a4 Ube4a Ptgr2 Ltbp1 Traf5 Accs Glcci1 Cox16 Adh7 Or13a26 Orai2 Exosc5 Ubap2 Wdr5 Cox5a Ankfy1 4930583I09Rik Scp2
Thumpd1 Kcna1 Degs1 Dlg5 Ccdc39 Apoc1 Uhrf2 Tnip1 Itfg1 Garre1 Hes1 Krtap10-26 Spmap2l Rec8 Erg28 Bbc3 Aldh3a2 Dcaf15 Htr1d Eaf2 Epas1 Zfp41 Gabrr2 Vti1a 4933414I15Rik
Mpzl3 Odad4 Prelid3a Phf24 Ttll1 Gsk3b Ackr2 Trim17 Gfer Cnot3 Inhba Strip1 Wdr44 Krcc1 Ston1 Ulk3 Tstd1 Tbck Med28 Numa1 Apol7a Eif1ax Cyp4v3 Adad2 Dhx36
Tiam2 Ebf4 Synpo2 Ablim3 Hadha Cfap36 Gemin2 Paip2b Nck1 Prps1 Ubr5 Nbl1 Snrpa1 Ears2 Ncoa6 Gtf3a Smim19 Hopx Nhsl2 Slc36a4 Commd6 Gm2381 Nup210l Slc52a2 Madcam1
Smpd1 Jmjd6 Lrp1 Hmcn1 Stau1 Gsdma Lman1l Oga Slc6a5 Atp9a Gtf2f1 Stard8 Cplx1 Htr7 Plekhg5 Ehhadh Elp3 Krt19 Gsto1 Sox21 Gm5089 Tas1r2 Gjb4 Lipn Hpse
Xkr5 Zar1 Ca9 Kpna1 Bgn Slc11a1 Mphosph10 Dok4 Ulk1 Nipa2 Smpdl3b Hmbs Gria2 Srfbp1 Mon2 Igf2bp3 Ascc2 Slc16a7 Rwdd2a Rab4a Pola2 Cmklr2 Csf3 Lgi2 Gpr137b
Ppa2 Tbx20 Rgp1 Des Calml4 Reln Tnfrsf18 Insl3 Fkbp11 Ptges3l Adcy9 Rabggtb Washc1 Mmgt2 Matcap1 Speg Wipf3 Grap Ccdc174 Hsd3b7 Lrfn5 Atg4b Trim60 Mroh5 Slc30a6
Syde2 Mycbpap 9530068E07Rik Fbxo36 Fkbp1b Spata6l Acsbg3 Ube2e2 Cwc15 Fbxo25 Tsc22d1 Crocc Doc2a Gtpbp6 Inpp4a Plcb1 Mprip Mtr Fn3krp Ift88 Snx8 Cnot1 Map1b Trappc2l Sp110
Ctdsp2 Cltc Siglecg Stx11 Klf5 Zp2 Tet1 Bahcc1 Dennd10 Gk2 Arhgap24 Fndc11 Tpd52l2 Slitrk5 Tmem202 Adat3 Mtmr7 Six4 Lrrc10b Zc3h14 Ankdd1b Pheta2 Tmprss11g Fam53a Zfp827
Aicda Septin2 Stt3b Mcu Gemin4 Fbxl5 Krt33a Ptk7 Or6d12 Pgm3 Ubqln1 Zfp423 Chit1 Hspbap1 Adar Chchd2l2 Gtpbp2 Rapgef3 Akap11 Orm1 Dnmbp Naa35 Plpp4 Wdr18 Preb
Fkbp10 Tob1 Coa3 Tbcb Spice1 Or52n4 Trim14 Pradc1 Gatd1 Rassf9 Rab30 Pde11a H2ac20 Armc9 Scaf8 Slc25a26 Or10v9 Pstpip2 Ca2 Gm21976 Pmp22 Ube2m Spata2 Sipa1 Bst1
Cspg5 Aifm1 Gm8108 Zfp30 Akna Cul2 Abhd14a Txnrd1 Pkd2 Ripk3 Lhfpl3 Zfp459 Ttll2 Klhl11 Irak1bp1 Gpalpp1 Lmod3 Sdhd Ankrd37 Yju2 Grip1 Smco4 Cfap52 Nhp2 Gdpd5
Lgr5 Exph5 Mbtps1 Hypk Rgs12 Ndufa5 Tab1 Igf1 Dek Catspere2 Sult1a1 Surf2 Hmgb3 Afdn Zfand2b Endog Pdia3 Cript Gcfc2 Pfdn2 Lrig1 Fh1 Inpp5e Gdap2 Dolpp1
Cystm1 Grk4 Anxa2 Spry4 Mif Uba52 Prrg1 Tdrd1 Cyp2t4 Trim2 Tnfsf10 Pde8a Capzb Fabp6 Tfap2c Gadd45b Man2a1 Zfp981 Wdr90 Kif9 Lyg1 Prpsap1 Rorc Cimip3 Dnajc13
Serpina3g Mpp2 Ap3m1 Poglut3 Rps25 Rell2 Slc43a1 Zfp114 Zfp46 Zfp445 Sycp2l Hsp90aa1 Pgr Ptpn3 Ammecr1l Atg3 Sh3rf3 Gabrr3 Sorcs3 Psip1 Hoxb13 Pnpla8 Wrnip1 Osr2 Pgd
Mrpl43 Igdcc3 Asb10 Tex30 Ggt7 Mmp16 Npm3 Bcl7b Dhx34 Csrnp1 Rragd Spint2 Orc5 Mapk1 Fam217a Cbs Lrrc74a Vipr2 1700029H14Rik Acy1 Arpp21 Itih5 Cyp46a1 Cpeb3 Depdc1b
Tex101 Cacna1f Wfdc6a Asap1 Trabd Pde6a Zfp202 Gla Dtl Slc35f6 Lzic Fosl2 Glul Rusf1 Hapln1 Npnt Pde1c Cd109 Ubqln3 Mrgprf Ttc4 Ube2g1 Syce1 H2ac8 Spata7
Gabrb2 Spata6 Pabpn1 Rnf25 Asb13 Dact1 Pla2g4f Ost4 Aire Fbxo10 Rchy1 Vwc2 Ocel1 Sema5a Spaca9 Pank3 Cep95 Zfp932 Cabp1 Hs1bp3 Gm28036 Ipmk Smpd2 Stx3 Dvl3
Scgn Scn5a Braf Atxn7l1 Loxl4 Prkce Serpinb6b Uqcrq Epb41l5 Hilpda Adck2 Tmem74b Msl2 4930507D05Rik Col27a1 Jmjd1c Ankk1 Ccna2 Vstm4 Greb1 Atrnl1 Gskip Jade3 Stat5a Adi1
Nek3 Ogfrl1 Map3k10 Syn2 Banf1 Cdkn1c Tmem87b Pigw Lefty1 Krt12 Ift25 Nsmce1 Or52m2 Naaladl1 Plcz1 Tafa3 Slc6a20a Itih1 Emilin1 Thap7 Aftph Bod1l Btbd3 Atp2a1 Tex12
Dip2b Mtcl2 Scaf11 Dapk2 Zfp142 Cdkl1 Zfp750 Ahsa2 Trio Zfyve19 Atp2a2 Apcdd1 Cry1 Ndrg4 Smc3 Anks1b Synm Mvk Slc28a1 Cpne7 Cyp2d10 Rpl38 Mrps33 Mief1 Ttc24
Vta1 Atp6v1f Magee1 Tjp1 Zfp560 Rpl27a Eid2 Serinc5 Cdk2 H2ac13 Pgghg Plekho1 Frmd6 Rps27a Rbm18 Ninl Kdm4d Cryge Arid3b Pwwp3a Gmeb1 Acvr1 Foxred2 Garin3 Ralgapa2
Bicc1 Arhgap10 Med27 Scly Hk1 Aldh1a3 Fbxl4 Rufy4 Zswim9 Srp72 Vapb Tram1 Mmp25 Spon2 Chchd1 Gch1 Cdin1 Trim68 Tyw5 Hus1b Rab11fip4 Ankrd13a Steap4 Cyp2d11 Rnf227
Dsc1 Tmem259 Wnt10a Plekhh1 Grep1 Rnf151 Iqsec1 Inpp5a Nphp3 Rnf146 Pabpc1l Onecut1 Dstyk Stk38 Ccdc117 Sacm1l Or5b21 Lcn9 Llgl1 Flot2 Gm9936 Lhfpl2 H2-T13 Ulbp1 Mgme1
Glp1r Ednrb CN725425 Ube2v1 Palb2 Hoxb9 Plaat1 Natd1 Naa50 Rnaseh2a Vmn1r215 Kcng1 Prune2 Tomm6 Aldoc Lyrm4 Agr3 Chad Diaph2 Upk3a Ubxn2a Frmd4a Msrb2 Lrrtm3 Hpgd
Ilf2 Hrob Commd3 Rnaseh2c Fam135b Xpnpep3 Pdhb Ikbkg Cables2 Zkscan6 Otub1 Gpat2 Kctd6 Abcd1 Cep170 Cpb1 Cryba2 Chchd4 Arl14epl Gm20503 Tmem242 Ldoc1 Vrk1 Ccdc71 H4c1
Capn10 Gm4491 Scube1 Plekhm2 Ifnar2 Nppa Gimap7 Icam2 Sf3b3 Celf4 Nup43 Nabp2 Unc119 Heatr6 Lrif1 Crat Tnfaip8l1 Tmem106b 2700049A03Rik Wdr17 Cspg4b Ntf5 Uck1 Adck1 Kif12
Ptpn20 Dus4l Pogk Emc7 Treh Tsfm Cox6b2 Rab26 Azgp1 Eif5a2 Supt20 Immt Plcxd1 Zfat Efcab7 Gpc5 Wdr62 Pea15a Calcrl Mapda Pnpla7 Smim18 Trp53inp1 Syt6 Gtf2e1
Dnm1 Ramacl Alkal1 Dnase1 Gm9881 B4galt6 Cramp1 Extl2 Memo1 Poc1a Hexa Zfp608 Lrrc73 Ncf2 Zfp68 Gm10271 Snap25 Ccdc88c Kif24 C1qtnf5 Gm20521 Vps36 Edem2 Snx3 Robo4
Sod1 Utp25 Cpm Abr Asf1b Tmem271rt Rala Guf1 Rcn2 Asxl2 Rhobtb2 Zap70 Mapk15 Wdr35 Rexo4 Nrg2 Cbx8 Ddit3 Shb Myl12b Exoc7 Alg6 Dgkb Zcchc17 Ucp2
Spaca7b Snap47 Atp5mj Ddit4l Mlxip Per1 Nsun5 Ap1g2 Mydgf Ccdc92 Chst15 Gtf2h4 Armh1 Eif2a Fyttd1 Gimap8 Scand1 Tox3 Meis2 Mybl2 Snrnp40 Sdhaf2 Gng8 Zwint Cpt1b
Inpp5j Trmt2b Mak16 Ppp1r8 Zdhhc21 Acad9 Irf3 Lgi4 Dock1 Adgrf3 Lpcat1 Slc11a2 Dusp9 Dlx4 Zfp959 Prrc1 Jun Cks2 Pon3 Rnf128 Cbl Cpt2 Zic3 Slc29a3 Foxc1
Ildr1 App Hmga2 Mettl13 Zfp235 Mvb12a Gatad1 Ash2l Mrpl20 Ppa1 Cimip2c Bicral Ephb4 Erlin2 Arhgap22 Neurl1a Pipox Hadhb Tnks Tmem154 Htr3a Nfasc Cbln4 Aunip Rif1
Luzp1 Cyrib Gars1 Sacs Bud13 Ripply1 Septin9 Cenpq Nsa2 Fcho1 Nherf1 Efl1 1700025C18Rik Tbc1d14 Dmac1 Foxc2 Kcp Castor2 Ly6l Rbmxl1 Pglyrp2 Drd5 Stpg2 Glrx Tmprss2
Col4a6 Mrpl48 Wscd2 Sap30l Ei24 Ptf1a Cdhr1 Gpatch11 Rbm15b Shbg Anp32b St3gal4 Clip1 Mettl1 Hspa4 Pla1a Glt28d2 Tbc1d31 Bcl11a Foxd1 Tmem263 Smim10l1 Tns4 Srrd Uri1
Ubn1 Fbxo38 Zfp558 Hand2 Arg2 Rnf26rt Atp5mk Tacr1 Tnnc1 Hexim2 Pcgf2 Zfp668 Sypl1 Ahnak Zfp998 Myd88 Rhbdd2 Slc7a14 Hnrnpu Gm28305 Nkx3-1 Lef1 Lsm4 Nucb1 Cyp27b1
Tmem267 Rab14 Pxdn Srpra Vstm5 Ppp1r3e Srgap2 Acsl6 Ppm1a Fbxo42 Kdsr Polr2i Zfp605 Unc79 Apol10b Ccdc13 Rgs1 Gdi2 S100a2 Rpl8 Plk1 Map3k12 Tamalin Unc13b Fbxo32
Drc5 Evl Tmem108 BC029722 Siah2 Herc2 Ralgps2 Lim2 Pno1 S1pr4 D630036H23Rik Ksr1 Phactr4 Cldn14 Gdnf Gm42420 Rab11fip2 Uggt1 Sesn2 Sh2d7 Mas1 Ube2h Lsm3 Efhd1 Scd1
Lrrc41 Gcnt4 Ddah1 Gjc3 Sgta Max Sharpin Septin7 Rd3l Rprml Ikzf2 Sf3a1 Rnf26 Slc25a29 Slc43a3 Odf1 Stox2 Cd83 Hus1 Suclg1 Raph1 Dzip1l Yae1d1 Cybc1 Kcng2
Rom1 Map1lc3b Egln2 Fgf9 Rasef Mtss2 Septin5 Hs3st5 Lhx9 Tlcd3b Paip1 Daam2 Ppp1r13b Astl Obp2b Bsg Gja1 Gm13539 Rabggta Slc12a6 Vmac Pcnp Kif18a Dph7 Ptprr
Sppl3 Ccdc60 Ifi35 Hddc2 Otop2 Nicn1 Mpnd Kcnj3 Thsd4 Plekhf2 Oxtr Aimp2 Dkk3 Frem3 Zfyve28 Dtx1 Adamts6 D430041D05Rik Gapvd1 Lmbrd1 Rab10 Togaram2 Etv1 Hspbp1 Spata2l
Lrrc8d Ttc9c Ppp1r7 Dglucy C8g Stambp Arel1 Khdrbs2 Rap1b Tgoln1 Inava Mfrp Lpin1 Wdr26 Acox1 Cacybp Eif1ad Glis1 Ssc4d Rps27l Rcor1 Vsnl1 Dlgap2 Wnk2 Osm
Slc38a3 Bhlha15 Stat6 Thy1 Prlh Ect2 Ttll10 Adam18 Ccdc63 Ttc21a Or2c1 Kctd18 Usp33 Six1 Pik3r5 Polr2f Gm15217 Gpa33 Pcolce Samd10 Acer1 Entrep2 Aplnr Polr3a Ebf1
Gle1 Polr2b Mrrf B4galt2 Rnf220 Cenpe Proser3 Ier3ip1 Smap2 Cemip Abca8b Drgx Kcnh4 Tex261 Unc13d Gpr26 Cacna1g Abhd12b Btg2 Lin7b Nup107 Ugt1a9 Nedd4 Tnni3 Lbr
Tldc2 Hrk Slc35f5 Fbrsl1 Ptger2 Ddx56 Psca Ccl5 Npepl1 Slc35b3 Lamb3 Ssr1 Pygb Cdk13 Scn4a Dnhd1 Arb2a Smad5 Golga7 Prdm15 Proz Rictor Pgap1 Actr6 Zfp59
Dpp10 Scrn3 Arl6ip4 Ocln 1810049J17Rik Slc31a1 C2cd4a Fam149b Rbp4 Mkx Asb18 Ube2r2 Cd40 Pdzd7 Nfu1 Pcmtd1 Rps9 Gm3248 Ttc38 H2bl1 Rbm48 Pdcl3 Kcna10 Catip Zfp54
Mars1 Rcan1 Gprin3 Rora Tsen2 Smim30 Zfand1 Uba5 Hamp Hspa12a Cib4 Cdrt4 Fat4 Ciart Kpna4 Prorp Abcg1 Iqcm Cdc6 Drd1 Zfp467 Stx1a Plod2 Igsf11 Ifna16
Hivep3 Uvrag Bcl6 Nubp2 Shisal2a Cyp1a1 Ripor1 Rapgefl1 Lcmt1 Gm49486 Pigr Lamp2 Notch1 Rnf10 Uchl5 Itgb5 Retsat Bicdl2 Ablim2 Snrnp35 Chtf18 Muc6 Eri1 Ccdc172 Psmg3
Dennd1c Gpr20 Tuba4a Rab35 Naip1 Cdkn1b Rap1gds1 Pcx Pias3 Mgmt Wnt16 Kif3a Huwe1 Osbpl7 Mms19 Ift140 Kcnk13 Ptov1 Lpcat2 Abcg8 Zc3h4 Lingo2 Kcna5 Rusc2 Tcea3
Zswim1 Rab13 Cpt1a Myot Cdh13 Ell Micall1 Pdzk1ip1 Slc13a3 Defb29 Hoxa11 Eln Fam171a1 Prr14 Mgll Clp1 A730015C16Rik Tstd3 Ccnt2 Gm29609 Itga2b Pde10a Pate3 Ivd Apobec3
Btnl10 Apc2 Fam229b Gbp2 Rxfp2 Slc6a11 Dennd4a Xkr9 Gimap9 Adrb3 Chrnb2 Fam50a Nampt Dnajc16 Wfdc9 Sirpd Mmp11 Akap7 Pax2 Stom Naa60 Slc25a17 Mlx Gucy1b1 Foxa2
Picalm Tpm2 Cstf2 Etfdh Ankrd12 Fgf13 Rbpjl Slc25a5 Acp6 Dock4 Cdc42se2 Morn2 Tmf1 Irag1 Polr1e Foxo1 Klk1b5 Zfp819 Eif1ad3 Zfp74 Zfp1006 Cct4 Alpk1 Arid3c Gtsf1
Slc44a1 Tas1r1 Proc Phyhd1 Misp Rsad1 Mpp3 Pitx1 Lrrn2 Tmem169 Pmvk C1qtnf2 Acot12 Rassf5 Drd3 Hebp1 Kirrel1 Ticam1 4930564D02Rik Fdps Zfp94 Dlx1 Tmbim7 Lman2 Kif5c
Espn Pxk Prss54 Ppm1d Incenp Prdm2 Islr2 Creb1 Tut4 Mtnd6 Gm5617 Cabp7 Lemd2 Ctnnd2 Mospd2 Zkscan5 Scg5 Swi5 Sec24c Sf3b6 Lrtm1 Galnt11 Hormad2 Nudt18 Plekhg4
Hrh1 Diaph3 Cpsf4l Srsf7 Slain1 Ppargc1a Fam162b Prdx4 Borcs6 Dynlt1 Atp6ap1 Eif3l Ckmt1 Ing2 Morn5 Mzf1 Or10g3b Fmnl2 Mip Hcfc2 Rnf217 Tbl1xr1 Or1ad6 Fpgt Zfx
Atad2 Impdh2 Phlda3 Rubcnl Ccr6 Plat Txnip Chrnb4 Gm9776 Ccdc57 Nkx1-1 Zik1 Slc31a2 Arl2bp Rbm44 Kdelr3 Knop1 Gask1b Syne3 Polr1g Cngb3 Trpm5 Gpd2 Gmcl1 Tm9sf5
Galr2 Prss53 Shkbp1 Kcna2 Adprs D5Ertd579e Nmnat3 Dclk1 Rbbp5 Nudt13 Ccdc14 Dnajb12 Bnc1 Gde1 Ccsap Ddx55 Crybg2 Tmco1 Gcgr Cabyr Ncor2 1700056E22Rik Cyth1 Cog2 Mgat4d
Cyth4 Ankhd1 Gpr132 Cnot6l Aldh16a1 Esrp1 Isoc2b Snx9 Scap Npc1 Rhobtb3 Igfbp1 Upf3b Rpusd3 Efcab11 Cdr2 Klc2 Htr1f Nat3 Slc22a12 Pdia2 Zfp763 Itgbl1 Slc7a8 Ugt1a2
Lonrf2 Krtap19-5 Zfp940 Frmpd1 Ckap4 Bfsp2 S100a5 Wfikkn2 1810024B03Rik Gm1587 Rnf121 Oasl1 Hoatz Khsrp Polr1f Ktn1 Tlr5 Cbx1 Stpg1 Trpm4 H2bc27 Atp2b4 Rufy3 Acox3 Git1
Col14a1 Rccd1 Bap1 Nup188 Birc2 Fndc7 Hnrnpa1 Psme4 Mapkap1 Ccdc138 Agps Ppp4r1 Frat1 Apoa5 Slc12a1 Chst3 Lsg1 Ankrd29 Shisa3 Ube2f Chi3l1 Megf9 Grm8 Efnb3 Ell3
Arhgap27 Pttg1 Cwc27 Sirt2 Klhl30 Mvd Gata4 Vegfc Apobec1 Dop1b Tmem9b Antxrl Tsks Chtop Slc52a3 Dcstamp Nup42 B4galnt4 Mcm7 Ldlrap1 Rnf187 Zfr Siglecl2 Ces2a Tfr2
Wnt5b Slc26a6 Mcub Arf2 Pbld1 Tspan8 Rnf41 Sfr1 Rec114 Cfap54 Sis Acte1 Nelfb Smarcal1 Tuba8 Tjp2 Rarres1 Cacna1e Lztr1 Trpc1 Gcsh Pcbd1 Smim22 Fndc3b Sla2
Sack1g Cyp2ab1 Myef2 Insl6 Cspg4 Apc Pus10 Lrp6 Hook1 Chek2 Ssbp3 Use1 Pnck Carm1 Fgf15 Mms22l Ndufb10 Lct Farp1 Ppcdc Smad2 P4htm Ramp3 Gabbr2 Ccdc9b
Gpr17 Arnt Selenoo Mrps12 Golph3 Slitrk4 Rgl1 Mc3r Vangl2 Epn3 Hspa14 Dcun1d4 Yrdc Chp1 Pls1 Zfp951 Lgals2 Daglb Cd3g Mpp4 Ccdc122 Fbxl18 P3h1 Gm4847 Csf1
Fbxo43 Tvp23a Ak9 Taf1c Tzmp1 Ppm1f Taok3 Lemd1 Zfp629 Yaf2 Gm26965 Gm10447 Acin1 Plscr3 Rps29 Rce1 Sipa1l2 Pdcl2 Adamts12 Kcne1 Pitrm1 Gjc1 Cyp2s1 Snrpd2 Cox8b
Trbv12-2 Hoxd12 Wdr83 Mrpl11 Fbxo41 Atp2b2 Eif4g1 Ngef Ogg1 Ccdc69 Glrx2 Prmt3 Zfp213 Tspan17 Rcbtb1 Psmd12 H2ac25 Dcun1d2 Cuzd1 Parn F2rl1 Fdx1 Yif1a Atp6v1c2 Slc68a1
Pcna Plau Ngrn Snapc3 Ebp Hpd Btbd17 Ptdss2 Tent2 Sidt2 Upp2 Acss2 Slc46a1 Pcgf3 Aak1 Ttc23 Pcdhgc4 Psmd8 Lrrc1 Stag3 Opn5 Tspan2 Col15a1 Polk Ighv1-69
Sdha Pnpla2 Zscan12 Rtn4 Dpy30 Erp44 Cntln Scara5 Kifbp Lmnb2 Gipc2 Cdk20 Sgce Mcrs1 Myom3 Arhgap8 Ntsr1 Serpini1 Prss50 Snapin Serinc4 Camkk2 Papolg Lrrfip1 Defb15
Podxl Fsip2l Metap1 Ube2c St6galnac4 Them6 Med8 Slc22a2 Epha2 Tmem19 Prdx1 Plcd1 Ing4 Tmem95 Mal Cfap221 Nacc2 Mtg1 Mis18bp1 2200002J24Rik Ap2a1 Atf6 Dab2 Gm5148 Nckap1l
Prkaca Wnt8a Ildr2 H1f10 Klhdc7b Aif1l Catsperz Prss35 Henmt1 Hs3st2 Slc9a8 Utp11 Dnah1 Noxo1 Fndc1 Arfgef3 Myt1l Mtnd1 Ttc7b Sntg2 Polr2d Heatr3 Jmjd7 Tacr3 Dhx38
Bmal1 Adap1 Abhd5 Clcn7 Pkd2l1 Trpc4ap Wbp4 Ireb2 Egfl6 Ninj1 Arhgap32 Fam133b Neil2 Zcchc8 Tmod3 Csnk2a1 Cdc42ep4 Pcmt1 Slc25a15 Ndrg3 Plekha3 Best1 Pax1 Slc25a39 Dpy19l3
Ifrd2 Marchf6 Smpd3 Emcn Gm37240 Dmpk Dbr1 Ptma Mbd4 Hvcn1 Dnah11 Prodh2 Rbm42 C1ql4 Defb3 Cfap73 Sik1 Greb1l Chmp2a Sec16a Ccl4 Serpinb5 Aggf1 Drg1 Septin1
Phf13 Arhgef2 Il11ra1 Ifngr2 Rapgef1 Nusap1 Swt1 Ttc33 Gpr180 Khdrbs1 Bub1b Dpysl5 Serinc1 Crybg3 Fes Pou3f1 Smim20 Gpatch3 Zfp24 Cd24a Gne Fam81a Nadk2 Bcl9l Fga
Tpd52 Spag17 3830408C21Rik Hexd Actn1 Pcdh15 Gtf2h5 Mbip Slc4a2 Tnfrsf22 Smim8 Tbca Ptpro Tcf21 Zdhhc11 Serpinb1c Muc19 Dcc Gm9949 Ttyh2 Angel1 Gm5111 Ston2 Hoxb5 Txnl1
Pltp Cad Clic5 Cbfb Glmp Foxm1 Myh6 Foxi2 Ggn Zfp292 Lrrc57 Cyb5b Srp68 Arl1 Kcnj10 Lima1 Mob1a Chd1l C1qtnf4 Macroh2a1 Tuba1b Akap12 Homez Gins1 Atg7
Bud31 Prn Mob2 Ctsg Sack1h Cd38 H2ac18 Spindoc Syt11 Rps6 Lrrc8c Scg2 Tyms Bank1 Smpd5 Cyp4f18 Enc1 Wfdc10 Auts2 Zfp420 Trappc3 Rbm26 Psmb2 Baiap2l2 Plekha6
Marveld1 Armcx6 Usp24 Arap3 Gm10192 Zfp961 Lipo3 Gm42674 Syce2 Sh3kbp1 Sp1 Xpr1 Cartpt Plekha8 Hoxd1 Nabp1 Tlr6 Rptor Plag1 Eif4h Stx5a Zfp184 Cntn4 Ddx20 Slco5a1
Nt5e Chmp5 Rab3ip Atosa Psen1 Hagh Atl1 Vit Grifin Nsg2 Mrto4 Defb25 Mtx2 Abhd14b Urb2 Treml6 Dusp14 Arid1a Ift43 Sypl2 Tubgcp5 Adamtsl3 Rbms2 Apoc4 Ephb3
Tjp3 Aqp9 Ggt5 Tufm Lyset Kif28 Chat Gm9817 Tmem79 Slc36a2 Stxbp4 Qsox2 Jade1 Mark1 Kif15 Hspa8 Pithd1 Gpn2 Kcnab2 Gm17617 Cacfd1 Coasy H3-3a Mpz Ptpa
Sln Guca2b Tnk1 Inka1 Apoe Apba1 Slc27a4 Lypd11 Dnajc4 Golga3 Aldh1a2 Ltn1 Acbd3 Cck Nras Sirt1 Cryl1 Tmem41a Nol10 Kdm5b Sdhb Lat Ceacam3 Fdx2 Cacng3
Shisa9 Ccar2 Grb14 Lyz2 Ppih Ccdc68 Clns1a Ahcyl2 Itpk1 Tkfc Pex11b Cenpl Tshr Rab25 Rab3d Kdf1 4930522L14Rik Asb6 Med29 Cyp4f17 Eif4ebp1 Clpb Hmgxb3 Ppig Akap6
Rbl1 Zfp617 Lig1 Dnmt1 Acer2 Eogt Tuba1a Pde3b Tpd52l1 Hgf Cfap251 C1ql1 Fbxo24 Fancf Nhsl1 Smim24 Eny2 Ttbk2 Thbs2 Hmg20b Robo3 Gpaa1 Syncrip Pigo Ulk4
Mcoln2 Cd68 Sema4b Abhd8 Tbce Dazap1 Vipas39 Nsun2 Nadsyn1 Rin2 Ndufs4 Htr5b Dio3 Abca2 Rtn1 Plin2 Psenen Ankrd53 Smagp Lix1 Dnajc9 Cfap263 Cd8a Mtnd2 Slc6a7
Nsun6 Spag4 Elf3 Dmxl1 Il10ra Smc4 Rarb Surf4 Dus2 Pdlim1 Chrna6 Dmrta1 Ebf3 Gm9978 Fgf20 Szrd1 Elovl5 Zfp87 Ate1 Psmd4 Ltk Rmdn3 Scarb1 Fndc3a Mocs3
Clspn D7Ertd443e Urod Atp5f1a Pdzrn4 Ripply2 Mysm1 Olfm1 Alg8 Ube2l6 Camsap3 Ap5z1 Rp9 Lasp1 Leng8 Rrad Rnf150 Pik3cb Sh3bgrl3 Taf4b Eno2 Sephs2 Akap17b Rad54l Tmem161a
Tmem253 Spag9 Gbx1 Tktl1 Ubxn6 Creb3l3 Cd160 Ercc6l2 Slfn1 Nqo1 Hdgfl3 Zranb1 Antxr2 Pax3 Rhbdl1 Zfpm2 Naa30 Cklf Ddx46 B4galt5 Cd3e Plac8 Srgn Ptges2 Or2z9
Gm10778 Gpx2 Klf9 Celsr1 Kcnk5 Mmp20 Nr1h4 Cd209a Nlrp4f Isl1 Efhd2 Arl5b Pdgfrl Mettl25 Cdk18 Kcna3 Gpat4 Commd8 Mcur1 Cgas Glrx3 Sco1 Sec24d Tmeff1 Cox11
Pdpr Exoc6 Zfyve26 Dact2 Prok1 Kpna2 Gtf2h3 Hat1 Sphk1 Slc38a2 Corin Myc Rps17 Gpr45 Ccbe1 Pxmp4 Lrrc3 Mfap4 Spaca3 Aptx Prpf4 Gm10382 Acbd4 Spon1 Nln
Mylpf Gm27021 Slc25a13 Cyfip2 Rad17 Cnbd2 Lrsam1 Tmt1a3 Stk35 Klhl12 Arpc2 Ghsr Riok2 Chic2 Gpr183 Eno4 Pcm1 Pik3r3 Zfp62 Bmp4 Rbm43 Taf4 Caprin1 Retreg2 Sbk2
Copz1 Tom1l2 Ephb6 Cacul1 Tle7 Fam209 Hhipl2 Trip11 Pcdhga7 Ralgapa1 Peds1 Tgif2 Hspa4l Adgrg6 Sp6 Rps6kc1 Fam163b Phka1 Cmtm7 Mapk1ip1 Trip10 Tfam Bbs5 Pcdha4b Cdc42se1
Fam89a Prr15 Rimbp2 Ipo5 Mfap1b Cpne2 Nfe2l1 Eva1b Psma1 Adgrb1 Krtap4-27 Prdx5 Cyp8b1 Zfp618 Dguok Scgb3a1 Slc18b1 Ski Dock3 Nkx2-9 Shroom1 Pkia Kank4 Atp6v0e2 Cnksr1
Mpg Zfhx3 Slc46a3 Mgarp Gm43517 Atp10b Pdzd8 Stra6l Gipc3 Mef2a Pdk4 Zfp592 Gm28374 Odf2 Oasl2 Glt6d1 Deptor Klhl25 Itih3 Snai1 Anp32a Vma12 Gnb4 Wdr5b Tomm7
Adamts5 Kctd8 Acot11 Ptprz1 Evi2b Neurog1 Magel2 Klhl31 Lyrm2 Aldh4a1 Ush1g Clip2 Tbc1d2b Cdh4 Stoml1 Sugp2 Timm13 Sema6b Ctu1 Col8a2 Abhd11 Wscd1 Mipol1 Myo1g Cep63
Syf2 Ssna1 Ciao1 Eomes Gm15446 Sgk1 Mpc1 Insr Rnasel Rabif Kat8 Fgfr4 Akr1cl Adig Oscp1 Gm10135 Mettl23 Ppp1r14b Psma6 Xcr1 Mrps16 Rgma Usp2 Kcnj14 Kbtbd12
Ncr1 Ccdc184 Chst8 Map7d1 Ppp1r3f Cox14 Pdzrn3 Ier5 Chrnb3 Gata6 Rpp40 Adam1b Foxn3 Mtnr1a Gm28372 Nkx3-2 Ube2q2l Krt32 Htr1b Nfia Samd15 Helz Hs3st3a1 Arhgef4 Sri
Ppp1r3c Tmco6 Gm10277 Nrbp2 Crip3 Trim66 Rab3b Mok Hdhd3 Prmt5 Rfx7 E2f8 Luzp2 Gnai2 Srp14 Cd209b Tmem132c Zfp61 Faim Dusp23 Spdl1 Hgfac Pprc1 Dusp10 Angptl2
Meioc Zfyve21 Idua Marchf7 Acan Zyg11a Mamstr Prnp Prss30 Atp6v0a2 Rab7b Wdr25 Mansc1 Syce3 Fcna Rgs16 Gprc5b Atp13a4 Cd151 Jkamp Zfp882 Kcnc2 Atf3 Adam12 Nek8
Atg12 Nle1 Fbxo3 Gpn1 Marcks Cox5b-ps Gm6812 Pdcd11 Tmpo Gm37389 Pip5kl1 Edn2 Dynlt2b Rflna Clec2i Tbk1 Med13 Rai14 Gfpt2 Top6bl Fntb Slc25a10 Sbk1 Cmah Spc25
Pigf Mtg2 Tpbgl Trnp1 Sec16b Leprot Ergic3 Sec14l4 Sigirr Pde4c Tubb6 Eif4e3 Rfesd Mreg Elmo1 Tubb3 Rad51ap2 Ccdc146 Nipal1 Exosc2 Slc39a6 Acap1 Eml1 Serbp1 Trim55
Caskin1 Kdm5a Fbxo33 Ccdc73 Mthfr Trpm2 Emx1 Rtl8c Cpq Fen1 Ss18l1 Xpnpep1 Adnp2 Prkg2 Tsr3 Nptn Kat5 Fbxw8 Prtg Ist1 Plxnb1 Cenpo Wfdc11 Clasp1 Cops3
Ncbp2as2 Fap Scel Pcdhac1 Cbr2 Sdc4 Calr4 Glis3 Pigq Itga9 Gad1 Clip3 Grhl2 Mybbp1a Nfyc Chaf1a Baz2a Ctse Vps25 Dyrk4 Icam5 Nars1 Dlg3 Spin1 Zfp628
Raver1 Mnd1 Mdm2 Jph2 Tmem131l Tmod4 Gfod2 Hlx Prdm13 Mettl16 Adra1b Mvp Frat2 Haus5 Ube2g2 Cpne1 Erc2 Lrrc78 Abracl Pgm2l1 Ptbp2 Cog6 Swap70 Ppdpf Oprm1
Ppp1r26 Ccser1 Dmbx1 Mlycd Ihh Hipk4 Mcts2 Tulp2 Ccnf Emsy Marchf3 Orm2 Blvrb Selenof Nrip3 Cyp2w1 Yy1 Vti1b Mief2 Cftr Teddm2 Jph3 Atoh8 P2ry14 Tmem126b
Cdhr2 Me2 Pdxdc1 Kctd10 Ppp3r1 Fzd1 Rpl13a Pcnt Moap1 Fmnl1 Zmynd19 Oxct2b Grin3a Baz1a Zfr2 Ccdc77 Pyurf Cnot4 Ndufb8 Crnkl1 Ywhag Tgm4 Hp Cbln3 Dll1
Stip1 Foxred1 Gm11011 Ube2j1 Iars2 Cnpy4 Htra3 Ncapd2 Cibar2 Oat Pspc1 Tial1 Rcvrn Esam Rpl19 Tollip Cnnm4 Nsd3 Nrbf2 Sbds Gm6871 Tmprss3 Zfp609 Oacyl Adarb1
Zscan29 Kncn Hhatl Hephl1 Phf8 Elovl3 Grn Zyg11b Trim29 Wnt3 Nfatc4 Opn1sw Lgals1 Jcad Dlg4 Krtap13-1 Naca Sucnr1 Capn1 Pgc Slc61a1 Camsap2 Elac2 Tpst1 Zfyve16
Tatdn1 Spmip8 Cd74 Ccnd2 Prkd1 Nop56 Msi1 Zfp770 Efna3 Ror1 Rgs2 Sav1 Prickle4 Jak1 Tm6sf1 Nsmce3 Rasgrp1 Tada2a B9d1 Arhgap4 Ppil2 Ubxn10 Spsb1 Irf6 Rab32
Smarcad1 Fgfr3 Smoc1 Opn3 Rb1cc1 Fkbp8 Aspscr1 Msh6 Rufy1 Hal Igfbp4 Scml2 Paqr4 Ak7 C2cd4b Msantd1 Limd1 Gm17087 Vhl Opa1 Spout1 Dtd2 Eefsec Vps50 Tmbim4
Frs3 Cldn23 Tchhl1 H2-T23 Ganc Rab5c Chrm2 Shmt1 Usp35 Mpp7 Figla Mphosph8 Akr1b10 Tab2 Ankrd34c Slc3a2 Ptgds Dock7 Prrc2b Cdk19 Nsf Dydc2 Atp1a1 Donson Thoc2
Dcps Yif1b Snu13 Bag5 Nat8f1 Plppr5 Col23a1 Omt2a Rpp38 Morc3 Riiad1 Pusl1 Klf10 Gas2 Gpbp1l1 Fezf1 Tceal3 Eef2kmt Trbv31 Fam76b Ccdc32 Abhd12 Esr1 Pigc 2010109A12Rik
Slc6a2 Rtcb Trpm3 Zc3h13 Sned1 Copz2 Col18a1 Kbtbd3 Caap1 Fkbp7 Rpl35 Mrps14 Bend6 Mosmo Dmgdh St8sia2 Lgals7 Tox4 Zc3hav1 Hoxc10 Ifitm10 Zup1 Fxyd7 Myt1 Baiap2l1
Dync2h1 Atp8a2 Ciz1 Napg Ctnnd1 Canx Ank1 Itm2b Def8 Pnmt Gm5622 Pom121 Ppp3cb Rhbdd1 Sir2l1 Pnpla6 Arrb1 Gbp9 Casp16 Rnf169 Rfng Cdh7 Bcap31 Cep97 Slc7a11
Sod3 Mtx1 Ryr2 Adnp Mtrf1 B4galnt3 Fabp7 Gm20479 Armc8 Mta2 Dnaja2 Rpf1 Romo1 Pclo Cep72 Trpc4 Rita1 Bod1 Akap8 Rpl23 Gemin7 Fbxl13 Fmn2 Slc9a9 Mrps7
Ptpdc1 Copg2 Zfp800 Mast2 Fzd9 Tnfrsf11b Abcg4 Tuba3a Stam Ccdc191 Sec61a1 Sppl2c Actr1a Tmem196 Rabep2 Dsn1 Tsnax Thg1l Palmd Aifm3 Magi2 Fam220a Hook2 Tomm20l Pofut2
Rasgef1a Or55b4 Faf2 Rlbp1 Hhla1 D16Ertd472e Fa2h Tob2 Mutyh Cox5b Gm3411 Ndufs5 Crb1 Map3k3 Gdf10 Sf3b1 Mrpl49 Itga5 Kars1 Nr2e1 Sez6l Hmg20a N4bp2l2 Hnrnpul2 Ern1
Fxyd3 Nepn Dnajc25 Mertk Eeig1 Bbs4 Gal Timm17b Sf1 Gtf2a1 Unc5c Fbxl7 Gspt2 Klhl28 Ccdc159 Lgals3 Sec14l3 Bmpr1b Mims1 Gnb2 Slc6a8 Efr3b Uchl4 Gsta2 Abcc1
Plekhf1 Gpbar1 Mtmr1 Rhoc Sfxn5 Dynll1 Chrna4 Astn1 Ddx41 Mplkip Gpatch2l Apmap 1700001K19Rik Slx4 Rundc3b Ift38 Taf5l Dpyd Igsf3 Tubgcp2 Septin10 Rps21 Plekhm1 Zfp760 Mt1
U90926 Gm43552 Slc39a1 Rasd2 Nip7 Ggps1 St13 Letm1 Gm10644 Fbxl12 Tnn Serpinb6c Man2a2 H2bc7 Atp6v1h Cela1 Limk1 Spop Arhgap12 Clcn2 Pafah2 Man1a Tbl2 Ctdsp1 Rpn1
Cers6 Topors Dffb Gm9821 Ppie Tarm1 Actr3 Trmt9b Scn1b Hycc2 Eaf1 Kiaa0895 Timm50 Pon1 Gpx1 Kcnq4 Map7d2 Ddx47 Sox5 Slc9d1 Pabpc6 Zfp941 Abtb3 Fam124a Fut8
Sack1a Zbtb24 Cfap70 Samd13 Rabep1 Gip Mycbp Tsen54 Zfp503 Oosp3 Gli2 Cplx2 Acss3 Hsd11b2 Ark2n Smndc1 Pnma2 Vdac3 Or5h19 Nos1ap Pcdh9 Selenom Igsf5 Cfap77 Fzd10
Nrxn2 Rpl13 Pms1 Uchl1 Top1 Atp5f1c Mex3d Tmem158 Mllt3 Btrc Pabpc2 Wnt9b Fzd7 Paox Cfap97 Prlhr Adam15 Zfp825 Trim65 Tmem109 Trim54 Vax1 Grip2 Krt31 Med13l
Dnajc18 Xrra1 Btg3 Gpx4 Cdx1 Iah1 Ccr7 Pole Fbn2 Mau2 Ctnnbl1 Mmadhc Uqcrfs1 Acer3 Mbnl3 Zfp395 Fbxo9 Cldn12 Spi1 Arhgap45 Trhde Adamts3 Hsf4 Ephx3 Rpl6
Rwdd3 Heatr5a Nf1 Haus8 Adipor1 Atg4c Ints7 4930519G04Rik Ccdc18 Gm8237 Snrpd3 Abo Arhgef10 Plk2 Mrpl2 Mtpn Nt5m Tada1 Sh3tc2 Zfp335 Ckap2 Ecpas Rnmt Slc22a21 Coq8a
Cdc23 Atp5mf Nemf Prss51 2610042L04Rik Clec12a Pla2g12b Gpr160 Ctnna1 Arhgap39 Utrn Tssk6 Shisa6 Chd8 Afg3l1 Epha8 Mrpl36 Rasl2-9 Spata3 Tbc1d4 Cimip2a Glrp1 Mmp15 Bag1 Zbtb35
Zfp239 Lekr1 Kdm4c Il23a Mrpl1 Esrrg Krit1 Zfp473 Mxd4 Fgf10 Zfp286 Cd244a Chchd3 Pelo Prdm10 Cwh43 Wars2 Tunar Aldh18a1 Ttll9 Sh3tc1 Nfkb2 Ints6 Ovca2 Phlda1
Gm16253 Gm5444 Ccdc141 Slc39a14 Nos1 Tspan12 Spns1 Smtn Rnft2 Mbd3 Ppp1r13l Dync1li2 Galk1 Neurog3 Tprkb Zfp637 Crx Mrpl23 Rasd1 Tmem210 Hmgb1 Rab40c Ufsp2 Capn3 5730596B20Rik
Ccdc85b Foxp4 Map6d1 Ube2k Zfp324 Timmdc1 Trex1 Zmym3 Sectm1a Fcrl2 Tusc3 Lrrc15 Wnt3a Elk3 Polr3d Sbk3 Gprc5d Smim13 Ikzf5 Smad9 Dnaaf6 Slc22a23 Cimip2b Lonrf1 Rac2
Uhmk1 Sec24b Slc5a11 Sct Rhot1 Pank2 Nono Pin1rt1 Lipi Lrrcc1 1700010I14Rik Tmem11 Camk1 Acat1 Lrcol1 Xpc Elf5 Gfra4 Ndrg1 Xrcc1 Psmb4 Brd4 Fbxw21 Thoc6 Id2
Chpt1 Irf9 Alad Nup205 Lypd4 Fam168a Trarg1 Defb33 Setd2 Rassf1 Prkcsh Rpl3l Smarcd2 Fhip1b Irf2bpl Cul9 Csnk1d Ppp2ca Glipr2 Ric3 Ccnl2 Zfp697 Josd1 Rbm20 Atpaf2
Flna Ndc1 Apol6 Glod4 Chmp3 Kcnq3 Ccdc178 Zcchc24 Zfp574 Zgrf1 Bbs10 Znhit1 Fam50b Tsga10ip Mocos Myo10 Perp Slit2 Ints14 Tex50 Hectd3 Cyp26c1 Ccdc148 Spr Scyl2
Ttc5 Aldh9a1 Mmut Dlx6 Akr1c19 Cav2 Cdip1 Pml Acox2 Nudcd2 Smarcb1 Cds2 Prss23 Rbm14 L3hypdh Ptms Gprin2 Wfdc15a Sys1 Fgf11 Tepsin Angptl3 Exoc3 F7 Cpxm1
Dusp13 Ndufa11 Zfp992 Hhip Nfil3 Ercc5 Defb36 Plcb4 Sirt4 Zdhhc24 P2rx4 Otud5 Tenm3 Fam110a Bccip Birc6 Eif2s1 Idnk Timp3 Rps16 2210016L21Rik Slc24a3 Net1 Nmu Prdm14
Mat2b Wac Tifa Wfikkn1 Mtres1 Anks3 Nostrin Cass4 Sptbn4 Pinlyp Slc16a4 Ap5m1 Mrpl38 Simc1 Mmachc Tjap1 Iars1 Ss18 Impa1 Cdh6 Ankrd39 Ccdc3 Ifna2 Slc9a2 Prnd
Srsf12 Hspb8 Dand5 Ssh2 Gm13283 Defb1 Cdk15 Stmn2 Idh2 Atp6v1b2 Clpx Zfp747 Mrps11 Nceh1 Cldn16 Wdtc1 Zfp977 Tbc1d15 Thap2 Hps5 Itpr1 Dok7 Abl2 Gm42688 Msx1
Fam3c St6galnac2 Zfhx4 Sympk Sgpl1 Col26a1 Nr2f2 Rrp15 Ubash3b Trim35 Golt1b Oaz3 Usp6nl Smc6 Fcrla Pex12 Gm10406 Chid1 Suox Phf19 Shprh Rragb Gpt2 Tmt1a2 Hars1
